Biosynthesis of protectins
Rattus norvegicus, Reactome, Enrichment Map gene sets

Identifier: 10186947
Note: members projected from human orthologs

Genes (4):
- Alox15 (arachidonate 15-lipoxygenase)
- Cyp1a1 (cytochrome P450, family 1, subfamily a, polypeptide 1)
- Cyp1a2 (cytochrome P450, family 1, subfamily a, polypeptide 2)
- Lta4h (leukotriene A4 hydrolase)
